Curated Gene Ontology annotations of one organism
Evidence codes: ISS sequence or structural similarity

glycerol kinase activity (molecular function, GO:0004370)
- glpK (Glycerol kinase): enables, ISS

protein homodimerization activity (molecular function, GO:0042803)
- hemF (Oxygen-dependent coproporphyrinogen-III oxidase): enables, ISS

transaldolase activity (molecular function, GO:0004801)
- tal (Transaldolase): enables, ISS

glycerol metabolic process (biological process, GO:0006071)
- glpK: involved in, ISS

Organism: Variovorax paradoxus S110
